Disease: Encephalopathy, acute, infection-induced, 4
Species: Rattus norvegicus
Database: Rat Genome Database disease ontology annotations
Identifier: DOID:9009375
Synonyms: IIAE4
Parent terms: is a brain disease
Evidence codes: ISO sequence orthology

Genes annotated directly (1):
- Cpt2 (carnitine palmitoyltransferase 2): ISO from OMIM; ISO from ClinVar PMID:10090476
